Organism: Rattus norvegicus
Source: Gene Ontology annotations
Aspect: molecular function
Evidence codes: IBA biological aspect of ancestor; IDA direct assay; IEA electronic annotation; IPI physical interaction; ISO sequence orthology

Genes annotated directly (4):
- Eif5: enables, IDA PMID:10805737; IBA
- Nck1 (NCK adaptor protein 1): enables, IPI with Eif2s2 PMID:11959995; IEA; ISO
- Ppp1r15a (protein phosphatase 1, regulatory subunit 15A): enables, ISO
- Ppp1r15b (protein phosphatase 1, regulatory subunit 15B): enables, IEA; ISO

GO term: eukaryotic initiation factor eIF2 binding
Binding to eukaryotic initiation factor eIF2, a protein complex involved in the initiation of ribosome-mediated translation.
Identifier: GO:0071074
Parent terms: is a translation initiation factor binding
